autophagy
Caenorhabditis elegans, Gene Ontology annotations

The cellular catabolic process in which cells digest cellular materials, such as organelles and other macromolecular constituents, or non-self materials such as intracellular pathogens. Autophagy serves to provide essential nutrients under conditions of cellular stress; or can remodel intracellular structures during cell differentiation.

Identifier: GO:0006914
Parent terms: is a catabolic process; is a process utilizing autophagic mechanism
Child terms with annotated genes: autophagy of mitochondrion (33); macroautophagy (69); microautophagy (12); autophagy of peroxisome (6)
Aspect: biological process
Evidence codes: IEA electronic annotation; IGI genetic interaction; IMP mutant phenotype; NAS non-traceable author statement

Genes annotated directly (15):
- nhr-62 (NR LBD domain-containing protein;Nuclear hormone receptor family member nhr-62): involved in, IGI with eat-2 (part of response to starvation) PMID:23935515
- atg-16.1 (Autophagic-related protein 16.1): involved in, NAS PMID:24185444
- lgg-1 (Protein lgg-1): involved in, IGI with daf-2 PMID:12958363
- epg-8 (MRG domain-containing protein): involved in, IMP PMID:21116129
- atg-18 (Autophagy-related protein 18): involved in, IGI with daf-2 PMID:12958363
- atg-10 (Ubiquitin-like-conjugating enzyme ATG10): involved in, IMP PMID:19705512
- atg-5 (Autophagy-related protein 5): involved in, IMP PMID:19705512; NAS PMID:24185444; IEA
- bec-1 (Beclin homolog): involved in, IGI with SGD:S000006041 PMID:12958363; IGI with daf-2 PMID:12958363; IEA
- rbg-1 (Rab3 GTPase-activating protein catalytic subunit): involved in, IMP PMID:25495476
- lgg-3 (Ubiquitin-like protein atg-12): involved in, NAS PMID:24185444
- unc-51 (Serine/threonine-protein kinase unc-51): involved in, IGI with daf-2 PMID:12958363; NAS PMID:19377305; IEA
- sepa-1 (Protein sepa-1): involved in, IMP PMID:19167332; IEA
- atg-13 (Autophagy-related protein 13 homolog): involved in, NAS PMID:19377305
- atg-16.2 (Autophagic-related protein 16.2): involved in, NAS PMID:24185444
- atg-7 (Ubiquitin-like modifier-activating enzyme ATG7): involved in, IGI with daf-2 PMID:12958363

Genes annotated directly: involved in, IEA (23):
- ZK1053.4 (SET domain-containing protein)
- C35E7.2 (Reverse transcriptase domain-containing protein)
- atg-2 (Autophagy-related protein 2)
- ceh-86 (Homeobox domain-containing protein)
- C35E7.4 (uncharacterized protein)
- F44F1.6 (Ig-like domain-containing protein;PH_RBD domain-containing protein)
- gba-1 (Putative glucosylceramidase 1)
- F56C9.10 (BCAS3 WD40 domain-containing protein)
- epg-9 (Autophagy-related protein 101)
- atg-9 (Autophagy-related protein 9)
- sdz-30 (SKN-1 Dependent Zygotic transcript)
- vet-2 (Very Early Transcript)
- T07F12.4 (Protein kinase domain-containing protein)
- ZK1053.3 (LisH domain-containing protein)
- gba-2 (Putative glucosylceramidase 2)
- C35E7.3 (uncharacterized protein)
- gba-4 (Putative glucosylceramidase 4)
- T04D3.1 (NTF2 domain-containing protein)
- F44F1.4 (SKICH domain-containing protein)
- vet-6 (Very Early Transcript)
- C35E7.6 (CABIT domain-containing protein)
- C35E7.5 (Ig-like domain-containing protein)
- gba-3 (Putative glucosylceramidase 3)

Complexes and other annotated entities (2):
- atg-5-atg-12-atg-16.1-atg-16.2 complex: involved in, NAS PMID:24185444
- unc-51-atg-13 complex: involved in, NAS PMID:19377305

Further genes annotated to more specific terms (52):
egli-1 epg-5 dct-1 vps-39 ufm-1 fndc-1 vps-34 epg-4 hpk-1 lgg-2 rbg-2 sqst-2 sqst-3 T24H7.9 rab-1 vps-15 sqst-1 epg-3 ufd-3 cdc-48.1 K02D10.1 allo-1 Y34B4A.2 pdr-1 gldi-4
ced-9 epg-2 cdc-48.2 D2085.7 atg-3 sqst-4 emc-6 ZC247.1 vti-1 T23G11.7 vps-25 pink-1 atg-4.2 ufc-1 rab-19 vps-13D ykt-6 epg-6 ufl-1 vps-41 epg-7 phb-2 sqst-5 vps-13A snx-14
atg-4.1 Y105C5A.24
